Relations of Homo sapiens RPF1 in curated interaction databases, through Pathway Commons

RPF1 interacts with ABT1 (BioGRID) [PMID 33961781]; ADARB1 (BioGRID) [PMID 33961781]; APOBEC3C (BioGRID) [PMID 33961781]; CBX6 (BioGRID) [PMID 33961781]; CCDC137 (BioGRID) [PMID 33961781]; CCDC140 (BioGRID) [PMID 33961781]; CIT (BioGRID) [PMID 31586073]; CNBP (IntAct/BioGRID) [PMID 28514442, 33961781]; DCPS (BioGRID) [PMID 29478914]; DGCR8 (BioGRID) [PMID 33961781]; DIABLO (BioGRID) [PMID 33961781]; E2F4 (BioGRID) [PMID 35253629]; E4F1 (IntAct/BioGRID) [PMID 28514442, 33961781]; EGFR (BioGRID) [PMID 28065597]; EP300 (BioGRID) [PMID 33742100]; ESR2 (BioGRID) [PMID 29509190]; FASN (BioGRID) [PMID 34133714]; FGF13 (BioGRID) [PMID 33961781]; FGFBP1 (BioGRID) [PMID 33961781]; FOXA1 (BioGRID) [PMID 27926873]; FTL (BioGRID) [PMID 33961781]; GLI4 (BioGRID) [PMID 33961781]; H1-1 (BioGRID) [PMID 33961781]; H1-2 (BioGRID) [PMID 33961781]; H1-3 (BioGRID) [PMID 33961781].
RPF1 interacts with H1-4 (BioGRID) [PMID 33961781]; H1-8 (BioGRID) [PMID 33961781]; H2AC11 (BioGRID) [PMID 33961781]; H2AC13 (BioGRID) [PMID 33961781]; H2AC15 (BioGRID) [PMID 33961781]; H2AC16 (BioGRID) [PMID 33961781]; H2AC17 (BioGRID) [PMID 33961781]; HMGN4 (BioGRID) [PMID 33961781]; IFI16 (BioGRID) [PMID 25693804]; KRR1 (BioGRID) [PMID 33961781]; KRTAP10-7 (IntAct/BioGRID) [PMID 25416956, 29892012]; LCOR (IntAct/BioGRID) [PMID 26496610]; LIN28A (BioGRID) [PMID 33961781]; LMNB1 (BioGRID) [PMID 35271311]; LYAR (BioGRID) [PMID 33961781]; MACROH2A2 (IntAct/BioGRID) [PMID 28514442, 33961781]; MAGEB10 (IntAct/BioGRID) [PMID 28514442, 33961781]; MAGEB2 (BioGRID) [PMID 33961781]; MAK16 (IntAct/BioGRID) [PMID 28514442, 33961781]; MECP2 (BioGRID) [PMID 33961781]; MKI67 (IntAct/BioGRID) [PMID 26949251]; MNDA (IntAct/BioGRID) [PMID 25665578]; MRPS5 (IntAct/BioGRID) [PMID 28514442]; MYBBP1A (BioGRID) [PMID 33961781]; MYC (BioGRID) [PMID 36424410].
RPF1 interacts with NEIL1 (BioGRID) [PMID 33961781]; NIFK (IntAct/BioGRID) [PMID 26186194, 28514442, 33961781]; NOL12 (BioGRID) [PMID 26186194]; NOP2 (BioGRID) [PMID 33961781]; NPM1 (IntAct/BioGRID) [PMID 26186194, 28514442, 33961781]; NPM3 (BioGRID) [PMID 33961781]; PIPSL (BioGRID) [PMID 33961781]; PRKRA (BioGRID) [PMID 33961781]; PUM3 (BioGRID) [PMID 26344197]; PURG (BioGRID) [PMID 33961781]; RANBP9 (BioGRID) [PMID 35833506]; RARA (BioGRID) [PMID 26186194, 28514442, 33961781]; RBM4B (BioGRID) [PMID 33961781]; RC3H1 (BioGRID) [PMID 30209976]; RNF151 (BioGRID) [PMID 33961781]; RPF2 (BioGRID) [PMID 26344197]; RPL10 (BioGRID) [PMID 33961781]; RPL10A (BioGRID) [PMID 33961781]; RPL11 (BioGRID) [PMID 33961781]; RPL13 (BioGRID) [PMID 33961781]; RPL13A (BioGRID) [PMID 33961781]; RPL14 (IntAct/BioGRID) [PMID 26186194, 28514442, 33961781]; RPL15 (BioGRID) [PMID 33961781]; RPL17 (BioGRID) [PMID 33961781]; RPL18 (BioGRID) [PMID 33961781].
RPF1 interacts with RPL18A (IntAct/BioGRID) [PMID 28514442, 33961781]; RPL23A (BioGRID) [PMID 33961781]; RPL26 (BioGRID) [PMID 33961781]; RPL26L1 (IntAct/BioGRID) [PMID 28514442, 33961781]; RPL27A (BioGRID) [PMID 33961781]; RPL28 (BioGRID) [PMID 33961781]; RPL3 (BioGRID) [PMID 33961781]; RPL30 (IntAct/BioGRID) [PMID 28514442, 33961781]; RPL31 (BioGRID) [PMID 33961781]; RPL35 (BioGRID) [PMID 33961781]; RPL36 (BioGRID) [PMID 33961781]; RPL36AL (BioGRID) [PMID 33961781]; RPL37A (IntAct/BioGRID) [PMID 28514442, 33961781]; RPL4 (BioGRID) [PMID 33961781]; RPL5 (BioGRID) [PMID 26344197]; RPL7A (BioGRID) [PMID 33961781]; RPL8 (BioGRID) [PMID 33961781]; RPLP0 (BioGRID) [PMID 33961781]; RPS10 (BioGRID) [PMID 33961781]; RPS16 (IntAct/BioGRID) [PMID 28514442, 33961781]; RPS19 (BioGRID) [PMID 33961781]; RPS2 (BioGRID) [PMID 33961781]; RPS6 (IntAct/BioGRID) [PMID 28514442]; RRP1B (IntAct) [PMID 20926688]; RRP8 (IntAct/BioGRID) [PMID 28514442, 33961781].
RPF1 interacts with RRP9 (BioGRID) [PMID 33961781]; RSL1D1 (BioGRID) [PMID 33961781]; SART3 (IntAct/BioGRID) [PMID 28514442, 33961781]; SRP14 (BioGRID) [PMID 33961781]; SRPK3 (BioGRID) [PMID 33961781]; SRSF1 (BioGRID) [PMID 33961781]; SRSF5 (BioGRID) [PMID 33961781]; SRSF6 (BioGRID) [PMID 33961781]; STAU1 (BioGRID) [PMID 29395067]; STAU2 (IntAct/BioGRID) [PMID 28514442]; SURF6 (BioGRID) [PMID 33961781]; UPF1 (IntAct/BioGRID) [PMID 28514442]; WDR74 (IntAct/BioGRID) [PMID 28514442]; YBX1 (BioGRID) [PMID 33961781]; YBX2 (BioGRID) [PMID 33961781]; ZBTB11 (IntAct/BioGRID) [PMID 28514442, 33961781]; ZC3H10 (BioGRID) [PMID 33961781]; ZC3H18 (BioGRID) [PMID 29298432]; ZC3H3 (IntAct/BioGRID) [PMID 26186194, 28514442, 33961781]; ZC3HAV1 (BioGRID) [PMID 33961781]; ZCRB1 (IntAct/BioGRID) [PMID 28514442, 33961781]; ZNF324 (IntAct/BioGRID) [PMID 28514442, 33961781]; ZNF324B (IntAct/BioGRID) [PMID 28514442, 33961781]; ZNF346 (BioGRID) [PMID 33961781]; ZNF460 (IntAct/BioGRID) [PMID 28514442, 33961781].
RPF1 interacts with ZNF467 (BioGRID) [PMID 33961781]; ZNF512 (IntAct/BioGRID) [PMID 28514442, 33961781]; ZNF668 (BioGRID) [PMID 33961781]; ZNF689 (IntAct/BioGRID) [PMID 28514442].